Organism: Homo sapiens
Source: CellMarker 2.0
Tissue: Intestine
Condition: normal

Marker genes (5):
- CD4 (CD4 molecule): experiment (PMID 34875227)
- PTPRC (protein tyrosine phosphatase receptor type C): reported as CD45; experiment (PMID 34875227)
- TCRß: experiment (PMID 34875227)
- HLA-DR: experiment (PMID 33813036)
- CD44 (CD44 molecule (IN blood group)): experiment (PMID 34875227)

Cell type: Activated CD4+ T cell, Intestine
Cell Ontology: CL:0001043
Papers: Deep Analysis of the Peripheral Immune System in IBD Reveals New Insight in Disease Subtyping and Response to Monotherapy or Combination Therapy. Cellular and molecular gastroenterology and hepatology 2021 (PMID 33813036) | Stem-like intestinal Th17 cells give rise to pathogenic effector T cells during autoimmunity. Cell 2021 (PMID 34875227)
